GO term: RNA polymerase II transcription repressor complex
Species: Bos taurus
Database: Gene Ontology annotations
Description: A protein complex, located in the nucleus, that possesses activity that prevents or downregulates transcription from a RNA polymerase II promoter.
Identifier: GO:0090571
Parent terms: is a transcription repressor complex; is a nuclear protein-containing complex
Child terms with annotated genes: negative cofactor 2 complex (2); DRM complex (1); Mad-Max complex (1); beta-catenin-ICAT complex (1)
Aspect: cellular component
Evidence codes: IEA electronic annotation

Genes annotated directly: part of, IEA (5):
- DDX20 (DEAD-box helicase 20)
- MYC (MYC proto-oncogene, bHLH transcription factor)
- FOXO3 (forkhead box O3)
- ETV3 (ETS variant transcription factor 3)
- TBX15 (T-box transcription factor 15)

Further genes annotated to more specific terms (5):
- MNT (MAX network transcriptional repressor)
- DR1 (down-regulator of transcription 1)
- LIN52 (lin-52 DREAM MuvB core complex component)
- CTNNBIP1 (catenin beta interacting protein 1)
- DRAP1 (DR1 associated protein 1)
